phosphatidylinositol phosphate 5-phosphatase activity
Macaca mulatta, Gene Ontology annotations

Catalysis of the removal of the 5-phosphate group of a phosphatidylinositol phosphate.

Identifier: GO:0034595
Synonyms: phosphoinositide 5-phosphatase activity; polyphosphoinositol lipid 5-phosphatase activity
Parent terms: is a phosphatidylinositol phosphate phosphatase activity
Child terms with annotated genes: phosphatidylinositol-4,5-bisphosphate 5-phosphatase activity (7); phosphatidylinositol-3,4,5-trisphosphate 5-phosphatase activity (9); phosphatidylinositol-3,5-bisphosphate 5-phosphatase activity (1); phosphatidylinositol-5-phosphate phosphatase activity (2)
Aspect: molecular function
Evidence codes: IEA electronic annotation

Genes annotated directly (2):
- INPP5F (inositol polyphosphate-5-phosphatase F): enables, IEA
- INPP5K (inositol polyphosphate-5-phosphatase K): enables, IEA

Further genes annotated to more specific terms (11):
FIG4 INPP5B INPP5D INPP5E INPP5J INPPL1 OCRL PTPMT1 PTPRQ SYNJ1 SYNJ2
